Organism: Canis lupus familiaris
Source: Gene Ontology annotations
Aspect: molecular function
Evidence codes: IEA electronic annotation

Genes annotated directly: enables, IEA (8):
THAP7 GATA2 WT1 EHMT2 ZXDC GATA1 A0A8I3S8T3 LEF1

GO term: C2H2 zinc finger domain binding
Binding to a C2H2-type zinc finger domain of a protein. The C2H2 zinc finger is the classical zinc finger domain, in which two conserved cysteines and histidines co-ordinate a zinc ion.
Identifier: GO:0070742
Parent terms: is a protein domain specific binding
